# Stmn1+ proliferating cells, Knee

Organism: Mus musculus
Source: singleCellBase
Tissue: Knee

Markers, PMID 31391580 (3):
Birc5, Stmn1, Ube2c

Subtypes: STMN1+ proliferating cells
Papers: Locally renewing resident synovial macrophages provide a protective barrier for the joint
